# ATP-dependent peptidase activity

Organism: Drosophila melanogaster
Source: Gene Ontology annotations
Aspect: molecular function
Evidence codes: IBA biological aspect of ancestor; IEA electronic annotation; ISS sequence or structural similarity

Catalysis of the hydrolysis of peptide bonds, driven by ATP hydrolysis.

Genes annotated directly (5):
- Afg3l2 (AFG3 like matrix AAA peptidase subunit 2): enables, IEA
- ClpP (Caseinolytic protease proteolytic subunit): enables, IEA; IBA
- Lon (Lon protease): enables, IEA; IBA
- Spg7 (Paraplegin): enables, IEA
- YME1L (YME1 like ATPase): enables, IEA; ISS

Identifier: GO:0004176
Parent terms: is a peptidase activity; is a ATP-dependent activity
